Organism: Drosophila melanogaster
Source: TFLink, small- and large-scale evidence

Targets (2):
rho, Crys

Transcription factor: sv (shaven)
